Curated Gene Ontology annotations of one organism
Evidence codes: EXP inferred from experiment; IDA direct assay

venom-mediated activation of G protein-coupled receptor signaling pathway (biological process, GO:0044514)
- C0HLT7 (Thr6-bradykinin): involved in, IDA PMID:17533426

extracellular region (cellular component, GO:0005576)
- C0HLT7: located in, EXP PMID:17533426
- P0DUN9 (Basic phospholipase A2 homolog PocTX): located in, EXP PMID:29467796
- P0DX65 (Occidentalin-1202): located in, EXP PMID:36844150

B2 bradykinin receptor binding (molecular function, GO:0031713)
- C0HLT7: enables, IDA PMID:17533426

toxin activity (molecular function, GO:0090729)
- C0HLT7: enables, IDA PMID:17533426

Organism: Polybia occidentalis
